positive regulation of TORC1 signaling
Homo sapiens, Harmonizome dataset GO Biological Process Annotations 2023

Link: http://amigo.geneontology.org/amigo/term/GO_1904263
Set type: biological process
Association: gene-biological process associations from curated gene annotations
Measurement: association by literature curation

Genes (28):
AKT1, CASTOR1, CLEC16A, FLCN, GPR137, GPR137B, GPR137C, KLHL22, LAMTOR5, LARS1, MIOS, OTUD5, PIH1D1, PIP4P1, RNF167, RRAGA, RRAGB, RRAGD, SEC13, SEH1L, SESN2, SIK3, SLC38A9, STAMBPL1, TELO2,
WAC, WDR24, WDR59
